Localized Carcinoma
Homo sapiens, Harmonizome dataset DisGeNET Gene-Disease Associations

Link: https://www.disgenet.org/browser/0/1/0/C1334407
Set type: disease
Association: gene-disease associations curated from genetic association studies
Measurement: genetic association by data aggregation from genome-wide association and other genetic association studies

Genes (8):
- BMP6 (bone morphogenetic protein 6)
- CBX3 (chromobox 3)
- CD44 (CD44 molecule (IN blood group))
- KLK2 (kallikrein related peptidase 2)
- KLK3 (kallikrein related peptidase 3)
- NME1 (NME/NM23 nucleoside diphosphate kinase 1)
- NME1-NME2 (NME1-NME2 readthrough)
- NME2 (NME/NM23 nucleoside diphosphate kinase 2)
